# rRNA binding

Organism: Homo sapiens
Source: miEAA, miRPathDB GO Molecular function mature

microRNAs (9):
hsa-miR-5696, hsa-miR-208a-3p, hsa-miR-208b-3p, hsa-miR-186-5p, hsa-miR-222-3p, hsa-miR-16-5p, hsa-miR-29a-3p, hsa-miR-548at-5p, hsa-miR-6758-3p
